EGLN1 (Homo sapiens): relations recorded in curated interaction databases

EGLN1 interacts with AATK (IntAct/BioGRID) [PMID 35384245]; AKAP1 (BioGRID) [PMID 34079125]; AKT1 (BioGRID) [PMID 27563096]; AKT2 (BioGRID) [PMID 27563096]; ALK (IntAct/BioGRID) [PMID 35384245]; APOBEC3C (BioGRID) [PMID 33961781]; ARF6 (BioGRID) [PMID 35844135]; ARNT (BioGRID) [PMID 31763849]; BPNT1 (BioGRID) [PMID 35831314]; BRD4 (BioGRID) [PMID 31239290]; BTF3 (BioGRID) [PMID 33961781]; CANX (IntAct/BioGRID) [PMID 29568061]; CBFA2T3 (BioGRID) [PMID 25974097]; CFTR (IntAct) [PMID 36012204]; CITED1 (BioGRID) [PMID 33961781]; CUL3 (BioGRID) [PMID 31763849, 35563538]; DVL2 (BioGRID) [PMID 36398662]; EEF1AKMT1 (IntAct/BioGRID) [PMID 28514442, 33961781]; EGFR (IntAct/BioGRID) [PMID 35384245]; EGLN3 (BioGRID) [PMID 16958618, 31763849]; EPAS1 (IntAct/BioGRID/HPRD) [PMID 15474027, 16407130, 17353276, 19147576, 19208626, 23275444 and 2 more]; ERBB2 (IntAct/BioGRID) [PMID 35384245]; ERP29 (IntAct/BioGRID) [PMID 30021884]; EZR (IntAct/BioGRID) [PMID 29568061]; FAM98B (BioGRID) [PMID 35831314].
EGLN1 interacts with FGFR3 (IntAct/BioGRID) [PMID 35384245]; FGFR4 (IntAct/BioGRID) [PMID 35384245]; FKBP4 (BioGRID) [PMID 23413029]; FKBP5 (IntAct/BioGRID) [PMID 25036637, 31763849]; FKBP8 (IntAct/BioGRID) [PMID 17353276, 19147576, 19546213, 21559462, 23413029, 24711448 and 3 more]; FLT4 (IntAct/BioGRID) [PMID 35384245]; GPLD1 (BioGRID) [PMID 26680696]; H3C1 (BioGRID) [PMID 19624289]; H3C10 (BioGRID) [PMID 19624289]; H3C11 (BioGRID) [PMID 19624289]; H3C12 (BioGRID) [PMID 19624289]; H3C2 (BioGRID) [PMID 19624289]; H3C3 (BioGRID) [PMID 19624289]; H3C4 (BioGRID) [PMID 19624289]; H3C6 (BioGRID) [PMID 19624289]; H3C7 (BioGRID) [PMID 19624289]; H3C8 (BioGRID) [PMID 19624289]; HIF1A (BIND/IntAct/DIP/BioGRID/HPRD) [PMID 15474027, 15721254, 16098467, 16155211, 16407130, 16511565 and 23 more]; HIF3A (HPRD) [PMID 15474027]; HSP90AA1 (BioGRID) [PMID 23413029, 24711448]; HSP90AB1 (BioGRID) [PMID 23413029, 24711448, 31763849, 36219563]; IGF1R (IntAct/BioGRID) [PMID 35384245]; ING4 (BioGRID/HPRD) [PMID 15897452, 17848618]; JUN (IntAct) [PMID 25609649]; KEAP1 (BioGRID) [PMID 31763849].
EGLN1 interacts with KRAS (IntAct/BioGRID) [PMID 21988832]; LCK (BioGRID) [PMID 34079125]; LIMD1 (BioGRID) [PMID 22286099, 26215701]; MAGEA11 (BioGRID) [PMID 19147576]; MAGEA9 (BioGRID) [PMID 19147576]; MAGEA9B (BioGRID) [PMID 19147576]; MKS1 (IntAct/BioGRID) [PMID 26638075]; MTA1 (HPRD) [PMID 16511565]; NAA40 (BioGRID) [PMID 33916271]; NACA (BioGRID) [PMID 36219563]; NTRK3 (IntAct/BioGRID) [PMID 35384245]; OS9 (BIND/IntAct/BioGRID/HPRD) [PMID 15721254, 21559462]; OSR1 (BioGRID) [PMID 15084514, 16511565]; OXSR1 (BioGRID) [PMID 35831314]; PEX19 (BioGRID) [PMID 26186194]; PKM (IntAct/BioGRID) [PMID 21620138]; PLD1 (BioGRID) [PMID 25361009]; PLD2 (BioGRID) [PMID 26611735]; PLEKHA4 (BioGRID) [PMID 31091453]; POLR2A (BioGRID) [PMID 18285459]; POLR2C (BioGRID) [PMID 34079125]; PPP1R13L (BioGRID) [PMID 35169254]; PRPSAP1 (BioGRID) [PMID 35831314]; PTGES3 (BioGRID) [PMID 23413029, 24711448, 31763849, 33961781, 35271311]; RFPL4B (BioGRID) [PMID 26186194].
EGLN1 interacts with RHOBTB3 (BioGRID) [PMID 26215701]; RMDN3 (BioGRID) [PMID 32877691]; RUNX1T1 (BioGRID) [PMID 34369622]; RUNX3 (BioGRID) [PMID 23542169]; SDCBP (IntAct) [PMID 26787460]; SH3KBP1 (BioGRID) [PMID 31142511]; SIAH2 (BioGRID) [PMID 15210114, 16958618]; SNUPN (BioGRID) [PMID 26186194]; SPRY2 (BioGRID) [PMID 22006925]; SRC (BioGRID) [PMID 21335603]; STAU1 (BioGRID) [PMID 36232890]; TAFAZZIN (BioGRID) [PMID 35937460]; TBK1 (BioGRID) [PMID 31810986]; TET2 (BioGRID) [PMID 32963106]; TET3 (BioGRID) [PMID 32963106]; TUBA4A (BioGRID) [PMID 34079125]; VHL (IntAct/BioGRID) [PMID 17986458, 22286099, 26215701]; YAP1 (BioGRID) [PMID 35937460]; ZNF281 (IntAct/BioGRID) [PMID 21988832]; ZNG1A (IntAct/BioGRID) [PMID 26186194, 28514442, 33961781]; ZNG1B (BioGRID) [PMID 26186194]; ZRANB1 (BioGRID) [PMID 35944360].
EGLN1 is in a complex with HIF1A (CORUM) [PMID 15721254]; OS9 (CORUM) [PMID 15721254].